GO term: pancreatic D cell differentiation
Species: Rattus norvegicus
Database: Gene Ontology annotations
Description: The process in which relatively unspecialized cells acquire specialized structural and functional features that characterize a pancreatic delta cell. A delta cell is a cell of the pancreas that produces somatostatin.
Identifier: GO:0003311
Synonyms: pancreatic delta cell differentiation
Parent terms: is a intestinal type D enteroendocrine cell differentiation; part of endocrine pancreas development
Aspect: biological process
Evidence codes: IEA electronic annotation; ISO sequence orthology

Genes annotated directly (1):
- Rfx6 (regulatory factor X, 6): involved in, IEA; ISO
